ZDHHC20 (Homo sapiens): relations recorded in curated interaction databases

ZDHHC20 interacts with BACE2 (BioGRID) [PMID 33961781]; BTC (BioGRID) [PMID 33961781]; CAV1 (BioGRID) [PMID 34079125]; CCL1 (IntAct) [PMID 33179750]; CD151 (BioGRID) [PMID 33961781]; CD63 (BioGRID) [PMID 33961781]; CTSD (IntAct) [PMID 32814053]; HRAS (IntAct/BioGRID) [PMID 30194290]; IFITM1 (BioGRID) [PMID 34709727]; KCNE3 (BioGRID) [PMID 33961781]; KCNK3 (IntAct) [PMID 36012204]; KRAS (IntAct/BioGRID) [PMID 30194290, 30639242, 34079125]; LAMP1 (BioGRID) [PMID 34079125]; LAMP2 (BioGRID) [PMID 34079125]; LAMP3 (BioGRID) [PMID 34079125]; LAMTOR1 (BioGRID) [PMID 34079125]; LAT (BioGRID) [PMID 33961781]; LTA (IntAct) [PMID 33179750]; MBLAC2 (IntAct/BioGRID) [PMID 28514442, 33961781]; NPC1 (BioGRID) [PMID 33144569]; NPDC1 (BioGRID) [PMID 33961781]; NRAS (IntAct/BioGRID) [PMID 30194290]; RAB11A (BioGRID) [PMID 34079125]; RAB5A (BioGRID) [PMID 34079125]; RAB9A (BioGRID) [PMID 34079125].
ZDHHC20 interacts with RAC1 (BioGRID) [PMID 31871319]; RAC2 (BioGRID) [PMID 31871319]; RAC3 (BioGRID) [PMID 31871319]; RHOA (BioGRID) [PMID 31871319]; RHOB (BioGRID) [PMID 31871319, 34079125]; RHOF (BioGRID) [PMID 31871319]; RHOJ (BioGRID) [PMID 31871319]; RNF11 (IntAct) [PMID 32814053]; TGOLN2 (IntAct/BioGRID) [PMID 29568061]; TMEM17 (IntAct/BioGRID) [PMID 26638075]; TSPAN3 (BioGRID) [PMID 33961781]; TSPAN8 (BioGRID) [PMID 33961781]; WFS1 (IntAct) [PMID 32814053].